Organism: Homo sapiens
Source: Harmonizome dataset HMDB Metabolites of Enzymes
Set type: metabolite
Association: protein-metabolite associations by manual literature curation
Measurement: association by literature curation

Genes (34):
- APOA1 (apolipoprotein A1)
- APOA4 (apolipoprotein A4)
- APOA5 (apolipoprotein A5)
- APOB (apolipoprotein B)
- APOC3 (apolipoprotein C3)
- APOE (apolipoprotein E)
- CD36 (CD36 molecule (CD36 blood group))
- CEL (carboxyl ester lipase)
- CES1 (carboxylesterase 1)
- CETP (cholesteryl ester transfer protein)
- CPT1A (carnitine palmitoyltransferase 1A)
- CPT1B (carnitine palmitoyltransferase 1B)
- CPT2 (carnitine palmitoyltransferase 2)
- DGAT1 (diacylglycerol O-acyltransferase 1)
- DGAT2 (diacylglycerol O-acyltransferase 2)
- LIPA (lipase A, lysosomal acid type)
- LIPC (lipase C, hepatic type)
- LIPE (lipase E, hormone sensitive type)
- LIPF (lipase F, gastric type)
- LIPG (lipase G, endothelial type)
- LPL (lipoprotein lipase)
- MGLL (monoglyceride lipase)
- MOGAT1 (monoacylglycerol O-acyltransferase 1)
- MOGAT2 (monoacylglycerol O-acyltransferase 2)
- MOGAT3 (monoacylglycerol O-acyltransferase 3)
- MTTP (microsomal triglyceride transfer protein)
- P4HB (prolyl 4-hydroxylase subunit beta)
- PLB1 (phospholipase B1)
- PNLIP (pancreatic lipase)
- PNLIPRP1 (pancreatic lipase related protein 1)
- PNLIPRP2 (pancreatic lipase related protein 2 (gene/pseudogene))
- PNPLA3 (patatin like domain 3, 1-acylglycerol-3-phosphate O-acyltransferase)
- PNPLA4 (patatin like domain 4, phospholipase and triacylglycerol lipase)
- SLC27A1 (solute carrier family 27 member 1)

Gene list: TG(18:1(9Z)/22:5(4Z,7Z,10Z,13Z,16Z)/20:5(5Z,8Z,11Z,14Z,17Z))
Link: http://www.hmdb.ca/metabolites/HMDB50157
